PMC4636226-pone.0141171.s004.xls-Genes Down mRNA-Unnamed 8
Homo sapiens, Enrichr library Rummagene signatures

Study: PMC4636226
Set type: gene sets mined from supplementary tables of open-access papers
Resource: https://rummagene.com/

Labelled down (1285):
RPS15A, MSL2, MGAT4A, ITM2B, SPTY2D1, SHOC2, UBE2NL, NUDT4, RPL36, MRPL22, NUP54, DLD, TWF1, KLF10, PSMD6, PPM1B, MMADHC, COX4I1, RPS10, PIM3, USP9X, UBE2H, STX11, COPB1, PDCD4,
EIF2AK3, UMAD1, BCL2L11, FOXJ3, MSRA, MRPL27, RDH14, IGLL5, RPL12, RBM38, TUBA1A, MARCHF7, RRAGA, EIF3F, SMC3, PYM1, SNX29, CUL2, PTPN4, PDP1, PASK, DEGS1, BNIP2, RBM18, SNRPGP15,
SEC14L2, GOLT1B, UQCRFS1P1, DENND10, CHCHD2P9, GPR132, MAPK1IP1L, PPIF, RBMX, MAX, RPL37A, BLOC1S4, RPS28, RPL37AP8, ZNF148, WDR20, EMC6, SPPL3, MRPL13, FOXO1, BHLHE40, RHOG, INPP5K, ADIPOR1, ADNP2,
CELF2, MEX3C, RCN2, NEDD9, ZNF277, PLPP5, TMA7, KLF3, CCNG1, CSGALNACT2, CFL2, S100A9, RIT1, TXNDC11, PFDN5, ELF2, VAPA, DCTN4, SLBP, CSGALNACT1, LRIG1, METAP2, UBQLN1, MRPS22, CALM1,
HAUS3, TRIAP1, RPL27, PSMG2, MAFK, MDM2, AKIRIN1, PPP3CA, WDR74, EIF3L, ARPP19, NIP7, OST4, ALKBH7, NTMT1, H3-5, SAP18, YBX1, NCOA5, SH2B3, B3GNT2, CTSH, SUPT4H1, OSER1, EIF1AD,
RASSF2, DUSP2, GPR183, DERL1, GCC1, RAB11FIP4, CNOT9, WTAP, BACH2, DDX24, CD44, RPS21, BEX2, RNF7, MRPL10, NFIL3, MEPCE, NDUFV2, SMIM19, DYNLT1, RAB30, SEC61B, ZBTB2, ATF7IP2, RSRC2,
TSR2, CMTM6, CHCHD2, LEPROTL1, FZR1, UBE2K, RPS26P11, TM2D3, ZC3H12A, TENT5C, SELENOS, AAR2, HSPA4, SPOCK2, CEBPB, CCDC59, CDS2, MTPN, ARHGAP15, FAU, DUSP5, ITM2A, CRKL, SUMO3, RPL22,
ALKBH5, RNF38, CHMP2B, HINT1, NKAPD1, FOS, ACVR1, PSMA3, SYPL1, PDE4B, RPL6, DUSP12, KLF11, GTF2E2, JOSD1, EIF5AL1, H1-2, AEN, SERINC5, ZNF622, WDR48, CPQ, FURIN, IFNAR1, PSMC1,
TDG, PAIP1, CSRNP1, ELOA, TSPYL6, RAB14, ACBD3, TIMP1, UBE2S, KIF5B, S1PR1, NGDN, DDX47, POLR2J, ODC1, SPINT2, LRRC75A, PATL1, IRF1, NUP153, CRTAP, MIEF1, NRBP1, RGS2, PSMD7,
MALSU1, STARD7, MAGOH, TSN, UBAP1, PLEKHF2, VRK1, ELOVL5, RPUSD2, EMC3, MKRN1, AMFR, NME1-NME2, METRNL, ETF1, TRMT10C, RPS14, PPP1R8, UTP3, DBF4, POMP, CNOT8, PSMB2, TIMM17A, ITPKB,
NDE1, EMC7, HNRNPLL, RGS1, CHRAC1, YJU2, MOB1A, PJA2, RCE1, EID1, MOB4, SIVA1, PRKCH, ERN1, CFD, PFDN4, ARRDC2, PER1, SP3, USP10, FASTKD5, SBDS, FAM53C, BAG5, IER2,
GAR1, DERL2, MATR3, RARA, TRAF3, RIPK2, UBE2N, WBP11, KLHL24, INTS12, MTHFD2, RNMT, JAGN1, CDC73, MARCHF8, ZBTB7A, MED10, KPNA3, NENF, ELOB, MAML2, KRT1, RCHY1, COMMD5, PRPF18,
NDUFA1, RAB18, IER5, SLC25A5, FBXO28, SKI, C1D, ZNF800, EHD4, STARD10, FOSL2, RAE1, CD74, CDV3, MFSD6, KCTD2, IRF2BP1, RPS17, CBX4, LYZ, ALG5, LAPTM5, GPX4, RO60, SLC41A3,
SDE2, RAB21, CYTIP, SC5D, GTF2B, PIK3R1, DPM1, NME2, ZNF830, HNRNPA0, SYAP1, RPS13, SEC14L1, CTSW, GYG1, KLF16, AMD1, SOS2, RNF125, HBD, TOR1AIP1, ZNF679, YIPF5, MAP1LC3B2, INPP4B,
SELENOK, LMNB1, MXD4, WDR45B, DDIT4, NIPSNAP2, YRDC, EIF4A3, CD5, MTERF4, FBXO33, PPP2CA, ANTXR2, KRAS, LSM1, ATP6V1E1, NOB1, NR4A1, NFKBIA, ZBTB10, B4GALT1, MRPL3, SLC61A1, PET117, EIF3A,
NFU1, MAP3K8, DHX8, TIAM1, TMX4, DDX21, VIRMA, H2AJ, RPL7, PSMD12, SLC39A8, ERH, A1BG, SNX29P2, UTP4, DNAJA1, TMA7B, PHF5A, IRS2, SNRPG, NDRG1, POLR1D, CANT1, PRKCB, NRBF2,
TBC1D15, ING3, ZDHHC20, RPS20, RRN3P2, ELMO1, RPL26, GPN2, MRPL53, DBNDD2, UQCRB, P2RY10, PDS5B, RUNX3, COMMD2, MAD2L1BP, KCTD20, VEZF1, ZPR1, ATP6V0C, RPL15, IRF2BP2, SNX12, RPS27A, RPL27A,
RASSF3, TMEM243, CCNH, DHX40, SNRPE, ARIH1, ASNSD1, TMEM9B, NDUFB9, MCPH1, FAM161B, ZC3H7A, CDCA4, ZFP91, CD59, ARHGDIA, ALYREF, RNF25, COMMD6, CD47, PIP4K2C, SLC2A3, ZCCHC10, MEF2D, CST7,
RBBP6, CDK17, RPL23, LSR, ATP6V1G1, ATXN1L, HBA2, RNF114, NDUFS5, DAZAP2, SRSF7, REEP5, RSL24D1, SERINC1, PNPLA8, FOXP1, ARF4, SNRK, TMED7, DCTN6, GABARAPL3, NSA2, NR3C1, PCGF5, FRAT2,
NRF1, CEBPZ, PFDN2, TANK, SLC7A5, RPS24, LYPD3, COX8A, MTMR6, ZNF735, SVIP, EMC10, TERF1, ALG2, RACK1, SLC5A6, CRYBG1, LGALS3, FBXO3, PPP1CB, NAMPT, CBLL1, PPIB, SRGN, DDX6,
FYTTD1, SLC66A2, EID2, MRPL47, HPS6, RBM34, RHNO1, PIK3IP1, TFAM, RNF6, COP1, ZNF486, UTP23, TSPAN18, NDUFC2, MAPRE1, RCL1, RPS5, FASN, ABCE1, ARL4C, DIS3, KDM6A, HSPA14, GOLPH3,
SLC25A26, CTDSPL2, FBXL12, RPL8, NCBP2AS2, GRWD1, COPS2, BAG3, SLAIN1, HSPA5, TMED2, MCFD2, PLIN3, BFAR, MIMS2, RPLP2, KDM6B, UBE2G1, SIAH2, SSR2, BLOC1S2, HSPA13, MRM3, ITGB1, PYROXD1,
COPS9, GNA12, CNOT7, PHF12, SGTB, RANBP2, GORASP2, ROMO1, WDR89, SLCO3A1, PFKFB3, MED30, PNO1, STK17B, RAP2C, EIF3E, NDEL1, ZBTB18, ATG16L1, MKRN4P, CHST11, TGFB1, LRBA, KMT2E, SFPQ,
SLC38A2, SDCBP, NR1D2, ZNF410, TMEM245, RAP2B, NINJ1, SLC3A2, POLR2J2, DEDD2, PTRHD1, UBE2J1, TP53BP2, DHRS3, COPS4, PRNP, S100A8, BCCIP, RPS23, DNAJB1, DMTN, NGRN, CCR4, NFKBIB, SPRING1,
ISCA1, RRM1, HBA1, SMIM15, UQCRFS1, CUL3, MED4, RPL37, SLC16A3, RWDD1, TIFA, RBM7, HLA-DQB2, OTUD4, TM2D2, EIF1AY, S1PR4, AKIRIN2, YBX3, ADPRS, SRPRB, OTULINL, CCDC47, CYB5R3, EIF1AX,
IMPA1, ZNF24, PPP1R15A, RPL30, MED13, CREBBP, PLK3, PAFAH1B1, ORAI2, TERF2IP, MORF4L1, CNOT6L, SLU7, RNF11, MRFAP1, COQ10B, RORA, EIF5A, SLA, EIF3M, NAA50, GNA13, ITFG1, KLHL28, MPHOSPH10,
MYADM, HLA-DQB1, RNF4, SUMO1, TIMM10B, SOCS1, CKS2, NFE2L2, DDX28, NPM1, MED27, EIF4B, DYM, BCR, KCMF1, SF3A1, CREM, TENT4B, BEX1, KLRB1, ZFP36L2, KDM2A, H3-3A, PPP4R3A, FBXL14,
TRAPPC2L, JUND, ZFAND2A, ASB8, BTG1, PHF3, HBP1, SLIRP, TMEM263, GOSR1, TOMM22, TSFM, CDKN2AIP, SAMSN1, CASK, THAP7, RSF1, SERP1, CCNT1, TSG101, COX17, MRPL54, KCTD5, SLC25A36, DTD1,
ZNF207, CAMTA1, OSM, AKAP8, NME2P1, DNTTIP2, FEN1, FAS, TCP11L2, TERF2, MGAT5, AP3B1, WWP1, GADD45B, TSPYL1, DYNLT3, IST1, NFKB1, CCNG2, DNAJA2, GTPBP4, PHAX, TMBIM1, FCER1A, KAT6A,
UBA52, GOLGA7, UVRAG, YWHAG, BLOC1S6, CARD19, LITAF, VTI1A, RILPL2, MUL1, RPS16, BUD31, SMU1, SLC40A1, EEF1B2, PET100, MPC2, SELENOW, RHOH, TMEM167B, USP1, CXCR3, REST, HBB, AK5,
OSBP, SEC62, RIOK3, TADA2B, VDAC1, SF3B6, PGRMC1, NCOA7, DUSP1, GMEB2, RPL34, CSTF1, IFRD1, MOAP1, RPL10A, ZFP36, AP3S1, ATG5, BTF3, CNBP, TMEM185B, TRAK1, MED6, IKZF5, HIVEP1,
ZNF394, FXR1, RPL35A, SUB1, UAP1, RNASEH1, PLIN2, FTH1, NRAS, RNF19A, FBXL3, SH3GLB1, SRP68, ARL8A, ANXA7, SCAF8, EEF1D, RSBN1, RAB9A, NCOA3, MIDN, BCL2A1, PTGER4, GLUL, CTNNB1,
HSD17B11, PARL, METTL16, SF3B5, MRPS10, SEC11C, UPRT, ABCG1, MYDGF, JMJD6, STAT3, SECISBP2L, GSK3B, VPS37B, SIRT1, SNRPD1, STAU1, PRKX, CDKN1A, TFG, POP7, EXOSC9, GDE1, ISG20L2, PRDM2,
QTMAN, COG3, GZMK, USP38, GALNT1, GNAQ, PEX2, TSHZ1, TOE1, LAMTOR5, GRPEL1, GLIPR1, RNF145, NR4A2, ANKRD39, ZNF395, CD28, SVBP, WDR43, ZSCAN25, TGFBR2, TAMALIN, MCM6, IGLL1, HEBP2,
ARF1, SNRNP27, TMEM70, EIF4E2, SINHCAF, ZRANB1, PPP1R15B, YTHDF3, GAPDH, CRLF3, FAM107B, TMEM127, PAIP2, WDR33, PIK3CA, OTUD1, MRPS30, RPL39, TGIF2, NSMCE3, RPL9, ABHD17B, FTL, DIABLO, ARL8B,
NXT1, MED28, MTFP1, FOXN3, BACH1, RPL32, RPL18A, THUMPD1, SIK1, TVP23C, PLAA, DPP8, PNRC1, TYW1, TOMM70, SAR1A, GMPS, NDUFC2-KCTD14, TTC39C, NIPA2, SRP19, FBXL17, KCTD10, DNAJB9, EIF5,
SUMO2, SMNDC1, EVI2A, RRN3, RAB5A, TLE3, FHL1, DDX3X, SESN3, ZNF722, KBTBD2, DCP2, EXOSC6, CAPZA2, CIRSR, MRPS35, SYF2, RB1CC1, STAU2, TVP23C-CDRT4, KIAA1143, COX7A2P2, GPR18, RSL1D1, PHC2,
QKI, SGK1, ASF1A, RC3H2, COX7A2, TRAM1, TGIF1, THAP12, GSPT1, RELB, RALA, MRPS18A, WSB2, SMIM12, PPA1, JADE1, CRYL1, FAM177A1, BRIX1, MRPS7, SQSTM1, PPP6C, MIER1, COPS3, ABI1,
BBX, ATP5MJ, HSP90AA4P, POLR2D, HIF1A, TIPARP, PTPMT1, THRAP3, CNST, RPL26L1, ZFAND3, MAPKAP1, SMAD7, IP6K1, VPS26A, NMD3, PDCL3, DDIT3, ARHGAP5, KRT10, METTL9, TUBB4B, TFIP11, TOMM5, MZT2B,
UBE2B, HSPA9, RELA, PDE4D, RAB1A, TACO1, CALHM6, EIF4E, DENND10P1, RAD23B, SNU13, RPL24, HSP90AA1, MRPL44, POLR2K, JCHAIN, NOL7, RAB2A, LAMTOR3, MRPL33, FBXO7, EIF2A, DENND6A, TMEM167A, JAZF1,
CDR2, NUDT21, KLF2, CUL5, CAMK2D, TVP23B, COX6A1, CSNK1A1, TYW1B, CHIC2, SRSF3, RBM27, EIF1, RPL38, CCNY, PLEKHA2, INSIG1, PAG1, PTPN1, CD83, MRFAP1L1, GABPB1, KAT7, CAMLG, CRY2,
TUBA4A, PWP1, RPL31, SCAND1, TNPO1, IREB2, HUS1, TPRG1L, UBASH3B, RHEB, NIFK, DUSP11, ECD, SPATA13, SMCR8, PTP4A1, SH2D1A, GPN1, SNRPB, GABARAPL1, TMED10, ZFR, CMC1, BTG2, RPL11,
TMED7-TICAM2, GATA3, LYRM2, LYSMD2, HAUS2, MED13L, AIMP1, EZR, RBM12, SLC35D2, PTBP3, DDA1, CDC40, WDR82, RPF1, SEC23A, ILF2, SFXN1, LYN, PAFAH1B2, RAB8B, POLR2J3, CRNKL1, BRWD1, VAMP3,
ZFAND5, PRKY, ZBTB35, YEATS4, RPL7L1, ARL4A, PRRC1, G3BP2, YTHDF2, RAC1, RGCC, CYLD, MPC1, ELF1, GLO1, GADD45A, POLR2M, KCNQ1, VPS4B, TOMM20, CGRRF1, DYRK1A, PPM1A, FBXO34, LAPTM4A,
USP12, PARVB, EIF1B, EAPP, HNRNPUL1, RPL29, RPS26, ZNF317, CREBRF, THUMPD3, ZNF511, PPP1R16B, YWHAZ, SMAP2, CEMIP2, USP3, SS18L2, NCK1, SNN, CAMK4, AK3, CCDC12, RPL18, CHPT1, WHAMM,
LLPH, UBE3A, PITHD1, SPCS3, BCAS2, TRMO, TNFRSF1B, SAP30BP, KRR1, ARMC8, ZNF639, ARID5A, IFNGR1, SRPK2, DUSP16, NUS1, RFC1, UBE2D3, VOPP1, HMGB2, MAP3K3, MBD5, CD55, UQCR11, RPL36A,
TBPL1, SETD1B, SDF2, KGD4, MFSD11, YME1L1, RPL17, FBXO25, SELENOT, NSMCE2, UBL3, BTF3L4, PMAIP1, USP36, NPC2, H2AX, RPS7, PRELID3B, TMCC1, ATP2B1, NDUFAF4, PTMA, CKAP4, PGRMC2, TNIK,
ARL6IP1, GNAI3, FRAT1, PSMA2, HLA-DQA2, RNF139, FEM1B, SLC2A14, CSNK1G3, MLLT3, TOMM7, PRKCQ, LRRC8C, KANSL2, TLNRD1, ATXN1, CLP1, UXT, FAM32A, TBC1D31, SNW1, GTF2A2, NDUFB4, MXI1, CDKN1B,
TXNDC5, ZC3H15, RPL5, TGFBR3, KPNA4, PELI1, CYCS, LRRC59, HLA-DQA1, CCDC91, PPP2R5C, CDKN2D, MRPL39, FAM168B, MBIP, RNF19B, RAB35, BCL3, CBLL2, COX16, NR1H2, ZNF274, BZW1, PITPNC1, MXRA7,
DNAJB6, RFFL, NDUFA5, RPL36AL, HERPUD1, ZNF362, HLA-DRA, SARAF, S100A4, CDC42, ZNF506, ZMIZ1, AP5M1, MAP1LC3B, SEC61G, SYS1, MZB1, ATXN7, BNIP3L, SNRPF, SELENOM, DCUN1D5, PSMC2, PPP3R1, ZNF644,
SNRPB2, MIS12, APP, MZT2A, COX7C, GEMIN4, IMP3, SNX2, SLC35E1, ELOC, RPS29, ALG13, JUN, AZIN1, CAND1, ICOS, TMEM50A, ARL14EP, MRPL49, CDC42SE2, CDC14A, STRAP, PPTC7, YPEL5, SLC2A1,
CCDC28A, NUCKS1, RPS15, SMIM26, EPC2, TPM4, CHD1, SSR3, BCLAF1, MPP7
